# regulation of intracellular estrogen receptor signaling pathway

Organism: Rattus norvegicus
Source: Gene Ontology annotations
Aspect: biological process
Evidence codes: IEA electronic annotation; ISO sequence orthology; ISS sequence or structural similarity

Any process that modulates the frequency, rate or extent of the activity of an intracellular estrogen receptor signaling pathway.

Genes annotated directly (10):
- Carm1 (coactivator-associated arginine methyltransferase 1): involved in, ISS; ISO
- Ddrgk1 (DDRGK domain containing 1): involved in, IEA; ISO
- Dnaaf4 (dynein axonemal assembly factor 4): involved in, ISS; ISO
- Fshr (follicle stimulating hormone receptor): acts upstream of or within, ISO
- Lats1 (large tumor suppressor kinase 1): involved in, IEA; ISO
- Src (SRC proto-oncogene, non-receptor tyrosine kinase): acts upstream of or within, ISO
- Uba5 (ubiquitin-like modifier activating enzyme 5): involved in, ISS; IEA; ISO
- Ufl1 (Ufm1-specific ligase 1): involved in, ISS; ISO
- Ufm1 (ubiquitin-fold modifier 1): involved in, ISS; IEA
- Ufsp2 (UFM1-specific peptidase 2): involved in, ISS; IEA; ISO

Further genes annotated to more specific terms (28):
- Lbh (LBH regulator of WNT signaling pathway)
- Med1 (mediator complex subunit 1)
- Pagr1 (Paxip1-associated glutamate-rich protein 1)
- Vps11 (VPS11 core subunit of CORVET and HOPS complexes)
- Brca1 (BRCA1, DNA repair associated)
- Tp63 (tumor protein p63)
- Cnot9 (CCR4-NOT transcription complex subunit 9)
- Cdk12 (cyclin-dependent kinase 12)
- Cnot1 (CCR4-NOT transcription complex, subunit 1)
- Zfp366 (zinc finger protein 366)
- Isl1 (ISL LIM homeobox 1)
- Wbp2 (WW domain binding protein 2)
- Srarp (steroid receptor associated and regulated protein)
- Parp1 (poly (ADP-ribose) polymerase 1)
- Hdac1 (histone deacetylase 1)
- Cnot2 (CCR4-NOT transcription complex, subunit 2)
- Ar (androgen receptor)
- Pak1 (p21 (RAC1) activated kinase 1)
- Kmt2d (lysine methyltransferase 2D)
- Phb2 (prohibitin 2)
- Skp2 (S-phase kinase associated protein 2)
- Vps18 (VPS18 core subunit of CORVET and HOPS complexes)
- Kank2 (KN motif and ankyrin repeat domains 2)
- Foxa1 (forkhead box A1)
- Cyp7b1 (cytochrome P450 family 7 subfamily B member 1)
- Strn3 (striatin 3)
- Hdac2 (histone deacetylase 2)
- Hdac6 (histone deacetylase 6)

Identifier: GO:0033146
Synonyms: regulation of estrogen receptor signalling pathway
Parent terms: is a regulation of intracellular steroid hormone receptor signaling pathway
Regulates: regulates estrogen receptor signaling pathway
Child terms with annotated genes: negative regulation of intracellular estrogen receptor signaling pathway (15); positive regulation of intracellular estrogen receptor signaling pathway (14)
